# SWI/SNF superfamily-type complex

Organism: Xenopus tropicalis
Source: Gene Ontology annotations
Aspect: cellular component
Evidence codes: IBA biological aspect of ancestor

A protein complex that contains an ortholog of the Saccharomyces ATPase Swi2/Snf2 as one of the catalytic subunit components (ATPase) and mediates assembly of nucleosomes, changes to the spacing or structure of nucleosomes, or some combination of those activities in a manner that requires ATP.

Genes annotated directly (2):
- dpf3 (D4, zinc and double PHD fingers, family 3): part of, IBA
- dpf2 (double PHD fingers 2): part of, IBA

Further genes annotated to more specific terms (61):
actl6a actl6b actr5 actr6 actr8 arid1a arid1b arid2 bacc1 baz1a baz1b bcl11a bcl11b bicra bicral bptf cecr2 cfdp1 chd3 chd4 chd5 chrac1 dmap1 dpf1 ep400
gatad2a gatad2b hdac1 hdac2 ing3 ino80 ino80b ino80c ino80e LOC100145162 LOC116409830 LOC116412090 mcrs1 mta1 mta2 nfrkb pbrm1 phf10 pole3 rbbp4 rbbp7 rsf1 ruvbl1 ruvbl2 smarca1
smarca5 smarcb1 smarcc1 smarcc2 smarcd1 smarcd2 smarce1 suz12 tfpt tmod4 znhit1

Identifier: GO:0070603
Synonyms: BAF-type complex; SWI-SNF-type complex
Parent terms: is a nuclear protein-containing complex; is a ATPase complex; part of chromatin
Child terms with annotated genes: SWI/SNF complex (15); RSC-type complex (2); ISWI-type complex (10); brahma complex (4); npBAF complex (5); nBAF complex (6); CHD-type complex (11); INO80-type complex (20)
